GO0034244 negative regulation of transcription elongation from rna polymerase ii promoter
Mus musculus, miEAA, miRWalk GO mature

microRNAs (6):
- mmu-miR-133a-3p
- mmu-miR-137-3p
- mmu-miR-17-5p
- mmu-miR-214-3p
- mmu-miR-26a-5p
- mmu-miR-425-5p
